# glycolate catabolic process

Organism: Gallus gallus
Source: Gene Ontology annotations
Aspect: biological process
Evidence codes: IEA electronic annotation

The chemical reactions and pathways resulting in the breakdown of glycolate, the anion of hydroxyethanoic acid (glycolic acid).

Genes annotated directly (1):
- HAO1 (hydroxyacid oxidase 1): involved in, IEA

Identifier: GO:0046296
Synonyms: glycolate breakdown; glycolate catabolism; glycolate degradation
Parent terms: is a glycolate metabolic process; is a primary alcohol catabolic process; is a monocarboxylic acid catabolic process
